microRNA set: defense response to other organism
Species: Mus musculus
Database: miEAA, miRPathDB GO Biological process mature

microRNAs (9):
mmu-miR-23b-3p, mmu-miR-532-5p, mmu-miR-135a-5p, mmu-miR-582-5p, mmu-miR-369-5p, mmu-miR-135b-5p, mmu-miR-1960, mmu-miR-378a-3p, mmu-miR-133b-3p
